Organism: Homo sapiens
Source: MSigDB 2026.2.Hs, Human Phenotype Ontology

Members (325):
GUCA1A, CEP164, ERCC6, XYLT1, USP45, PDE6A, ALDH3A2, ANO10, SLC19A2, FSD1L, RPGR, TPP1, PRPH2, RNU6-9, FSCN2, GTF2E2, LAMA1, C9, MRPL39, INPP5E, PAX2, ATP1A3, NTRK2, PRPF8, SLC38A3,
CFAP418, FOXG1, FBN2, ARL6, LMNA, PEX7, HYAL2, LOXL3, RP1L1, GNAT2, COL4A4, MIR204, SIX6, CFHR1, COL4A3, SPATA7, CFHR3, MFRP, YARS1, CNGA1, BEST1, HK1, CDK19, GNPTAB, PARS2,
CARS1, TTLL5, ZFYVE26, ZNF408, CTSD, TARS1, ABCA4, CDHR1, HSD17B10, MAPKAPK3, CTNNB1, EEF1A2, DNM1, ZNF513, FBXO28, RIMS1, PHYH, UFSP2, SUMF1, CFAP20, UNC119, OTX2, PPP3CA, IDH3G, IFT88,
KCNJ13, RNU6-1, AIPL1, RNU6-8, KCNA2, CABP4, ARHGEF18, TRAK1, RBP3, CACNA1F, SLC1A2, NUS1, POC1B, LARGE1, CA2, TNFRSF11B, TULP1, BBS1, RNF113A, PRPF6, LZTFL1, RHO, MAB21L1, ALMS1, IMPG2,
GABRA2, XYLT2, FBLN5, KCNB1, FKTN, CCDC28B, SLC7A14, RNU6-2, ARL3, RBP4, MFSD8, DBR1, CLN3, POU3F4, TUB, FKRP, CFAP410, COQ8B, AGBL5, RP1, FDXR, USH2A, DLAT, PRPF4, SEMA4A,
IMPG1, ATXN7, TUBB4B, MPLKIP, PCARE, PLK4, P3H2, C1QTNF5, SLC6A6, TLCD3B, HMCN1, LCA5, ADAM9, GABRA5, OFD1, CYFIP2, SAXO6, MMACHC, SAG, ASXL1, UBA5, CEP78, CACNA1B, GUCA1B, KLHL7,
BBS2, SDCCAG8, CLCC1, EFEMP1, CC2D2A, AHR, SAMD7, COL18A1, RAB28, CNNM4, TRNT1, ATP6V1A, OPN1LW, AP3B2, ALG6, ROM1, SPG11, PAK2, COL9A3, FGF12, IFT172, OPN1MW, PISD, HLA-A, CACNA2D4,
RDH12, CACNA2D1, CRX, SYNJ1, KIAA1549, MERTK, ATF6, BBS4, ERCC2, CRB1, NEK2, REEP6, CLN5, IFT54, DALRD3, IFT140, UBAP1L, GBA1, COL9A1, BBS5, CA4, NECAP1, ELOVL4, RDH8, ARL2BP,
RNU4-2, ERCC8, WRN, ARSG, IDH3B, DHX38, KCNC2, GNB5, ASAH1, APOE, IDH3A, HKDC1, LIG3, SZT2, PPT1, SCAPER, IFT43, POMGNT1, TTC8, RP9, ZNF423, TMEM216, WDR19, SYNGAP1, RLBP1,
GABRG2, PDE6C, OPA1, DHDDS, HCN1, CDH3, GRK1, NEK8, CLN6, FAM161A, MCOLN1, RS1, CERKL, MAK, AARS1, RPE65, CP, PANK2, DRAM2, ERCC3, CNGB1, HGSNAT, AHI1, PITPNM3, MTTP,
SNRNP200, CNKSR2, COL2A1, RAX2, PACS2, KIZ, TOPORS, CYP4V2, IDUA, STUB1, CNGB3, SCN1A, ACTL6B, CNGA3, PCYT1A, GUCY2D, EYS, NR2E3, POMK, VCAN, PRPF31, FBLN1, NHEJ1, KCNV2, MDGA2,
CFH, POMT1, RP2, BBS9, CFI, PRCD, VWA8, DEPDC5, SH3BP2, GABBR2, PROM1, ABCC6, EPG5, PNPLA6, FZR1, IMPDH1, SCN3A, MAN2B1, SCN8A, TMEM67, GABRB2, RDH5, PDE6H, GTF2H5, APOB,
YWHAG, TIMP3, CELF2, CLRN1, LRAT, POMT2, RPGRIP1, SLC24A1, GRIN2D, RGR, ATP1A2, WWOX, CLTC, PRPF3, PDE6B, KCNH5, CACNA1A, NMNAT1, CWC27, PDE6G, CST3, RDH11, NRL, SLC13A5, COL9A2

Gene list: HP_RETINAL_DEGENERATION
Retinal degeneration. A nonspecific term denoting progressive loss of the retinal pigment epithelium (RPE) and/or neurosensory retinal cells. [https://orcid.org/0000-0002-0736-9199, https://orcid.org/0000-0003-0986-4123, PMID:29493934]
Exact source: HP:0000546
